Disorders of esophageal motility
Homo sapiens, Enrichr library PheWeb 2019

Set type: genes mapped to variants associated with a trait
Resource: http://pheweb.sph.umich.edu/

Genes (21):
- MPDZ (multiple PDZ domain crumbs cell polarity complex component)
- QPCT (glutaminyl-peptide cyclotransferase)
- FXYD6 (FXYD domain containing ion transport regulator 6)
- SGCZ (sarcoglycan zeta)
- JDP2 (Jun dimerization protein 2)
- PKHD1L1 (PKHD1 like 1)
- EBAG9 (estrogen receptor binding site associated antigen 9)
- FXYD6-FXYD2 (FXYD6-FXYD2 readthrough)
- TTC7A (tetratricopeptide repeat domain 7A)
- AC099552.4
- NRGN (neurogranin)
- RADIL (Rap associating with DIL domain)
- TENM3 (teneurin transmembrane protein 3)
- SLITRK6 (SLIT and NTRK like family member 6)
- LRRC7 (leucine rich repeat containing 7)
- RHOV (ras homolog family member V)
- PDSS1 (decaprenyl diphosphate synthase subunit 1)
- P2RX1 (purinergic receptor P2X 1)
- ARHGAP25 (Rho GTPase activating protein 25)
- UCMA (upper zone of growth plate and cartilage matrix associated)
- GJB6 (gap junction protein beta 6)
